GO term: serine-type D-Ala-D-Ala carboxypeptidase activity
Species: Dictyostelium discoideum
Database: Gene Ontology annotations
Description: Catalysis of the reaction: (Ac)2-L-Lys-D-alanyl-D-alanine + H2O = (Ac)2-L-Lys-D-alanine + D-alanine.
Identifier: GO:0009002
Parent terms: is a serine-type carboxypeptidase activity
Aspect: molecular function
Evidence codes: IEA electronic annotation

Genes annotated directly (1):
- pscA (hypothetical protein): enables, IEA
